Organism: Homo sapiens
Source: Enrichr library DGIdb Drug Targets 2024
Set type: protein targets of a drug or compound
Resource: https://dgidb.org/

Genes (14):
- APC (APC regulator of Wnt signaling pathway)
- PTEN (phosphatase and tensin homolog)
- ATM (ATM serine/threonine kinase)
- MAP2K1 (mitogen-activated protein kinase kinase 1)
- NF1 (neurofibromin 1)
- PIK3CA (phosphatidylinositol-4,5-bisphosphate 3-kinase catalytic subunit alpha)
- HRAS (HRas proto-oncogene, GTPase)
- MAP2K2 (mitogen-activated protein kinase kinase 2)
- KRAS (KRas proto-oncogene, GTPase)
- JAK2 (Janus kinase 2)
- BRAF (B-Raf proto-oncogene, serine/threonine kinase)
- NRAS (NRAS proto-oncogene, GTPase)
- UGT1A1 (UDP glucuronosyltransferase family 1 member A1)
- KIT (KIT proto-oncogene, receptor tyrosine kinase)

Gene set: BINIMETINIB
